Disease: autosomal dominant hyper-IgE syndrome 1 with recurrent infections
Species: Rattus norvegicus
Database: Rat Genome Database disease ontology annotations
Description: A hyper IgE syndrome that has material basis in heterozygous mutation in the STAT3 gene on chromosome 17q21.
Identifier: DOID:3261
Synonyms: autosomal dominant HIES; Buckley syndrome; HIES1; hyper IgE recurrent infection syndrome 1; hyper-IgE recurrent infection syndrome 1, autosomal dominant; hyper-IgE recurrent infection syndrome, autosomal dominant
Parent terms: is a autosomal dominant disease; is a hyper IgE syndrome
Evidence codes: ISO sequence orthology; ISS sequence or structural similarity

Genes annotated directly (3):
- Stat3 (signal transducer and activator of transcription 3): ISO from OMIM; ISO from ClinVar PMID:16199547; ISO PMID:17676033; 1 more
- Il6st (interleukin 6 cytokine family signal transducer): ISO from ClinVar PMID:25741868
- Zfp341 (zinc finger protein 341): ISO from ClinVar

Shown not to apply (1):
- Il4r (interleukin 4 receptor): no association, ISO PMID:9537881
